Organism: Homo sapiens
Source: Harmonizome dataset HMDB Metabolites of Enzymes
Set type: metabolite
Association: protein-metabolite associations by manual literature curation
Measurement: association by literature curation

Genes (34):
LIPA, MGLL, APOE, APOA1, SLC27A1, APOA5, LIPG, CPT1A, CETP, MOGAT1, PNLIP, MOGAT2, CPT1B, MTTP, PNPLA3, MOGAT3, DGAT1, CPT2, CEL, LIPE, APOA4, PLB1, P4HB, CD36, LIPC,
PNPLA4, PNLIPRP1, DGAT2, LIPF, PNLIPRP2, APOB, APOC3, CES1, LPL

Gene set: TG(18:2(9Z,12Z)/22:1(13Z)/22:4(7Z,10Z,13Z,16Z))
Link: http://www.hmdb.ca/metabolites/HMDB52597
